TAP2
Homo sapiens, Harmonizome dataset Pathway Commons Protein-Protein Interactions

transporter 2, ATP-binding cassette, sub-family B (MDR/TAP). The membrane-associated protein encoded by this gene is a member of the superfamily of ATP-binding cassette (ABC) transporters. ABC proteins transport various molecules across extra- and intra-cellular membranes. ABC genes are divided into seven distinct subfamilies (ABC1, MDR/TAP, MRP, ALD, OABP, GCN20, White). This protein is a member of the MDR/TAP subfamily. Members of the MDR/TAP subfamily are involved in multidrug resistance. This gene is located 7 kb telomeric to gene family member ABCB2. The protein encoded by this gene is involved in antigen presentation. This protein forms a heterodimer with ABCB2 in order to transport peptides from the cytoplasm to the endoplasmic reticulum. Mutations in this gene may be associated with ankylosing spondylitis, insulin-dependent diabetes mellitus, and celiac disease. Alternative splicing of this gene produces products which differ in peptide selectivity and level of restoration of surface expression of MHC class I molecules. [provided by RefSeq, Feb 2014] (NCBI Entrez Gene Database, 6891)

Link: http://www.ncbi.nlm.nih.gov/gene/6891
Set type: interacting protein
Association: protein-protein associations from low-throughput or high-throughput protein-protein interaction data
Measurement: association by data aggregation

Genes (701):
ABI1, ABR, ACAP2, ACOT11, ACSF2, ACTN4, ADAM10, ADRM1, AGK, AHNAK, AIDA, AKT1S1, ANAPC7, ANKFY1, ANKRD11, ANXA1, ANXA11, ANXA2, ANXA3, ANXA4, ANXA5, ANXA6, ANXA7, ANXA9, AP1G1,
AP1M2, AP1S1, AP2A1, AP2A2, AP2B1, AP2M1, AP3B1, AP3D1, AP3M1, AP3S1, APP, APPL2, ARAF, ARAP1, ARAP3, ARCN1, ARF1, ARF4, ARF6, ARFGEF1, ARFGEF2, ARFRP1, ARHGAP1, ARHGAP17, ARHGAP18,
ARHGAP35, ARHGAP8, ARHGEF1, ARHGEF10L, ARHGEF2, ARHGEF26, ARL1, ARL15, ARL2, ARL5A, ARL6IP1, ARL8A, ARL8B, ASAH1, ASPSCR1, ATG3, ATG5, ATG7, ATM, ATP6V0C, ATP6V0D1, ATP6V1A, ATP6V1B2, ATP6V1C1, ATP6V1C2,
ATP6V1D, ATP6V1E1, ATP6V1G1, ATP6V1H, ATR, B2M, BAIAP2, BAZ1A, BAZ1B, BCAP29, BCAP31, BCCIP, BET1, BIN1, BLOC1S1, BLOC1S2, BLOC1S4, BLOC1S5, BLOC1S6, BNIP1, CAB39, CACYBP, CADPS2, CALM1, CALR,
CANX, CASK, CCDC50, CCND1, CDC23, CDC42, CDC42BPB, CDC42BPG, CDC42SE2, CDC5L, CDIPT, CDK1, CDK11A, CDK4, CDK5, CENPV, CFL1, CHD3, CHD4, CHEK1, CHMP1A, CHMP1B, CHMP2A, CHMP5, CHMP6,
CHP1, CIB1, CISD2, CKAP5, CLASP2, CLCN7, CLN5, CLPB, CLTA, CLTC, CNN2, CNPY3, COG3, COG4, COG5, COMMD3, COPB1, COPB2, COPE, COPG1, COPZ1, CPLX1, CPNE1, CPNE3, CSNK1A1,
CSNK1D, CSNK2A2, CTNNB1, CTNND1, CTSA, CUX1, DCTN2, DCTN3, DGKK, DGKQ, DIAPH1, DIDO1, DNM1L, DNM2, DNMBP, DOCK1, DOCK5, DOCK6, DOP1B, DST, DTNBP1, DUSP3, DYNC1H1, DYNC1I2, DYNC1LI1,
DYNC1LI2, DYNLL1, DYNLRB1, ECSIT, EGFR, EHD1, EHD4, EIF2B1, EIF2B2, EIF2B3, EIF2B4, EIF2B5, EIF2D, ELMO3, EPB41L2, EPB41L5, EPHA2, EPHB2, EPS8, EPS8L2, EPS8L3, ERBB3, ERBIN, ERGIC1, ERGIC2,
ERGIC3, ERLIN1, ERLIN2, EXOC1, EXOC2, EXOC3, EXOC4, EXOC5, EXOC6, EXOC7, EXOC8, EXPH5, FERMT1, FGD3, FGD4, FIG4, FLII, FLNB, FLOT1, FMNL1, FNBP1L, FRMPD3, GAA, GADD45GIP1, GALC,
GAPVD1, GBA1, GBF1, GDI2, GIGYF2, GLYR1, GM2A, GNA11, GNAI1, GNAI2, GNAI3, GNAQ, GNAS, GNB1, GOLGA7, GOLIM4, GOLPH3, GOLPH3L, GOLT1B, GOPC, GOSR1, GOSR2, GPRC5A, GRB2, GRIPAP1,
GRTP1, GSK3B, GTPBP1, HAUS1, HAUS3, HAX1, HCFC1, HGS, HIP1, HIP1R, HLA-A, HLA-B, HLA-C, HLA-E, HLA-G, HOOK1, HOOK2, HSPA1B, HTT, ILK, ILKAP, IPCEF1, IQGAP1, IQGAP2, IQGAP3,
IRF9, IST1, ITPK1, JAK1, KHDRBS1, KIF11, KIF1A, KIF20B, KIF2A, KIF4A, KIF5B, KIFC1, KLC1, KLC2, KLC4, KNTC1, LAMP1, LAMP2, LAMTOR3, LANCL1, LEMD3, LGMN, LGR5, LIN7C, LMO7,
LRBA, LRCH4, LRP10, LSG1, LYN, MAD2L1, MAP1S, MAP2K2, MAP2K3, MAP2K4, MAPK1, MAPK13, MAPK14, MAPK3, MAPK7, MAPK8, MAPK8IP3, MAPKAPK2, MAPKAPK3, MAPRE1, MARK2, MCM2, MOB1B, MON2, MOSPD2,
MTOR, MVB12A, MVP, MYH9, MYO6, MYO7B, MYOF, NAAA, NAGLU, NAPA, NAPG, NCAPG, NCSTN, NEDD1, NEK6, NEK9, NEU1, NF1, NF2, NIBAN2, NKIRAS2, NRAS, NRBP1, NSF, NSMCE3,
NUDC, NUP50, OSBP, OSBPL10, OSBPL11, OSBPL3, OSBPL8, OXSR1, P4HB, PACSIN2, PCTP, PCYOX1, PDCD4, PDCD6, PDCD6IP, PDIA2, PDIA3, PDS5A, PDS5B, PDZD8, PGAM5, PHB1, PHB2, PHLDA2, PHLDA3,
PICK1, PIK3C2B, PIK3R1, PIK3R4, PIN1, PITPNA, PITPNB, PITPNM1, PKN2, PLA2G4A, PLA2G4B, PLEC, PLEK2, PLEKHA1, PLEKHA2, PLEKHA5, PLEKHA7, PLEKHF2, PLEKHG3, PLEKHH1, PLIN3, PLS1, PMF1, PPM1A, PPM1B,
PPP1CA, PPP1CB, PPP1R7, PPP1R9B, PPP2CA, PPP2R1B, PPP2R2A, PPP4R3A, PPP5C, PPT1, PRAF2, PRKAA1, PRKAB1, PRKAG1, PRKAR2A, PRKCD, PRKDC, PSAP, PSEN1, PSMB5, PSMB8, PSMB9, PSMG3, PTK2, PTK2B,
PTP4A1, PTPN1, PTPN6, PTPN9, RAB10, RAB11B, RAB13, RAB14, RAB17, RAB18, RAB19, RAB1A, RAB1B, RAB20, RAB21, RAB23, RAB25, RAB2A, RAB33B, RAB35, RAB3GAP1, RAB3GAP2, RAB43, RAB5A, RAB5B,
RAB5C, RAB6A, RAB7A, RAB8A, RAB9A, RABAC1, RABEP1, RABL2A, RABL3, RABL6, RAC1, RACGAP1, RACK1, RALA, RALB, RAN, RANBP1, RANBP17, RANGAP1, RAP1A, RAP1GDS1, RAP2B, RAPGEF4, RASL11A, RB1,
RBM18, RBX1, REPS1, RHEB, RHOA, RHOF, RHOG, RHOT1, RHOT2, RIC8A, RIF1, RIMS1, RIN1, RINT1, RMND1, ROCK1, RPS6KA1, RPS6KA3, RPS6KA4, RPS6KA5, RRAS, RRAS2, RSF1, RSU1, RTN3,
RUFY1, SACM1L, SAR1A, SCAMP1, SCAMP2, SCAMP3, SCAMP4, SCARB2, SCFD1, SCFD2, SCP2, SCYL1, SDF4, SEC22B, SEC23A, SEC31A, SEC61A1, SEC61B, SEC61G, SEL1L, SELENBP1, SEPTIN10, SEPTIN11, SEPTIN14, SEPTIN2,
SEPTIN7, SEPTIN8, SEPTIN9, SFT2D2, SFT2D3, SGK3, SH2D3A, SH3BP1, SH3GL2, SH3GLB1, SH3GLB2, SHB, SHD, SIGMAR1, SKP1, SLC25A33, SLC30A9, SMAD2, SMAD4, SMC1A, SMC2, SMC3, SMC4, SNAP23, SNAP29,
SNAPIN, SNF8, SNPH, SNTB2, SNX1, SNX12, SNX13, SNX14, SNX15, SNX17, SNX2, SNX27, SNX3, SNX4, SNX5, SNX6, SNX7, SNX8, SNX9, SPC25, SPECC1L, SPTBN1, STAG1, STAM, STAMBPL1,
STARD10, STARD5, STARD7, STAT1, STAT3, STAT5A, STAT5B, STAT6, STEAP3, STK38, STK39, STOML2, STX12, STX16, STX17, STX18, STX3, STX4, STX5, STX7, STXBP2, STXBP3, SWAP70, SYK, SYNE2,
SYNJ2BP, TAGLN2, TAOK1, TAOK3, TAP1, TAPBP, TBC1D1, TBC1D10B, TBC1D15, TBC1D17, TBC1D4, TBC1D9B, TEC, TELO2, TFRC, TGFBRAP1, TJP1, TJP2, TLN1, TLN2, TM9SF1, TMED1, TMED10, TNFAIP8, TNK1,
TOM1, TP53BP2, TPX2, TRAPPC3, TRAPPC4, TRAPPC5, TRIM24, TRIM28, TRRAP, TSC1, TSG101, TTC19, TTI1, TUBGCP2, TXLNA, TXLNG, UBC, UCHL3, UHRF1, ULK3, UNC93B1, URGCP, USE1, USH1C, USO1,
USP8, USP9X, VAC14, VAMP3, VAMP7, VAMP8, VAPA, VAPB, VASP, VAV2, VIPAS39, VPS11, VPS16, VPS18, VPS25, VPS26A, VPS28, VPS29, VPS33A, VPS33B, VPS35, VPS36, VPS37B, VPS39, VPS45,
VPS4A, VPS4B, VPS51, VPS52, VRK1, VTA1, VTI1A, WASF2, WASH2P, WASHC2A, WASHC4, WASHC5, WASL, WDFY1, WDFY3, WLS, XPO4, XPO7, XPOT, YIF1A, YKT6, ZFPL1, ZFYVE1, ZW10, ZWILCH,
ZWINT
